TG(18:1(11Z)/20:4(5Z,8Z,11Z,14Z)/20:4(8Z,11Z,14Z,17Z))
Homo sapiens, Harmonizome dataset HMDB Metabolites of Enzymes

Link: http://www.hmdb.ca/metabolites/HMDB49487
Set type: metabolite
Association: protein-metabolite associations by manual literature curation
Measurement: association by literature curation

Genes (34):
APOA1, APOA4, APOA5, APOB, APOC3, APOE, CD36, CEL, CES1, CETP, CPT1A, CPT1B, CPT2, DGAT1, DGAT2, LIPA, LIPC, LIPE, LIPF, LIPG, LPL, MGLL, MOGAT1, MOGAT2, MOGAT3,
MTTP, P4HB, PLB1, PNLIP, PNLIPRP1, PNLIPRP2, PNPLA3, PNPLA4, SLC27A1
